Structure: tarsal segment 3
Species: Drosophila melanogaster
Database: Alliance of Genome Resources curated wild-type expression
Description: Third most proximal tarsal segment of the adult leg.
Identifier: FBbt:00004650
Synonyms: third segment of the tarsus; third tarsal segment
Parent terms: is a tarsal segment
Child terms with annotated genes: prothoracic tarsal segment 3 (9); mesothoracic tarsal segment 3 (1); metathoracic tarsal segment 3 (1)

Genes expressed here (5):
- bib (big brain): (prepupal stage P4, in situ reporter) PMID:21527259
- Gyc89Db (Guanylyl cyclase at 89Db): (adult stage, in situ reporter) PMID:21350862
- Gyc89Da (Guanylyl cyclase at 89Da): (adult stage, in situ reporter) PMID:21350862
- smid (smallminded): (adult stage, in situ reporter) PMID:8788252
- fru (fruitless): (adult stage, in situ reporter) PMID:15211467

Further genes annotated to more specific terms (11):
Gr61a, Gr5a, dsx, Ir56d, Gr64f, Gr64c, Gr64e, CheB42a, Ir76b, Ir56b, CheA29a
